microRNA set: regulation of bone mineralization (GO:0030500)
Species: Homo sapiens
Database: miEAA, GO Annotations indirect mature

microRNAs (319):
hsa-let-7a-5p, hsa-let-7b-5p, hsa-let-7c-5p, hsa-let-7d-5p, hsa-let-7e-5p, hsa-let-7f-5p, hsa-let-7g-5p, hsa-let-7i-5p, hsa-miR-1-3p, hsa-miR-101-5p, hsa-miR-106a-5p, hsa-miR-106b-5p, hsa-miR-1178-5p, hsa-miR-1183, hsa-miR-1185-5p, hsa-miR-1193, hsa-miR-1228-3p, hsa-miR-1236-3p, hsa-miR-1238-3p, hsa-miR-1245a, hsa-miR-125b-1-3p, hsa-miR-1262, hsa-miR-1264, hsa-miR-1265, hsa-miR-1277-5p,
hsa-miR-129-1-3p, hsa-miR-129-2-3p, hsa-miR-129-5p, hsa-miR-1290, hsa-miR-1292-5p, hsa-miR-1293, hsa-miR-1294, hsa-miR-1297, hsa-miR-133a-3p, hsa-miR-136-5p, hsa-miR-148a-3p, hsa-miR-150-5p, hsa-miR-151a-3p, hsa-miR-155-5p, hsa-miR-15a-3p, hsa-miR-16-1-3p, hsa-miR-16-5p, hsa-miR-17-5p, hsa-miR-181a-2-3p, hsa-miR-181a-5p, hsa-miR-1827, hsa-miR-185-5p, hsa-miR-186-5p, hsa-miR-18a-3p, hsa-miR-1909-5p,
hsa-miR-190a-3p, hsa-miR-190a-5p, hsa-miR-190b-5p, hsa-miR-192-5p, hsa-miR-198, hsa-miR-19a-3p, hsa-miR-19b-3p, hsa-miR-2053, hsa-miR-206, hsa-miR-208a-5p, hsa-miR-208b-5p, hsa-miR-20a-5p, hsa-miR-20b-5p, hsa-miR-21-5p, hsa-miR-210-3p, hsa-miR-2115-3p, hsa-miR-2116-3p, hsa-miR-214-3p, hsa-miR-221-5p, hsa-miR-2276-3p, hsa-miR-2392, hsa-miR-24-3p, hsa-miR-2467-3p, hsa-miR-2682-5p, hsa-miR-26a-5p,
hsa-miR-26b-5p, hsa-miR-300, hsa-miR-302a-3p, hsa-miR-302a-5p, hsa-miR-302b-3p, hsa-miR-302c-3p, hsa-miR-302d-3p, hsa-miR-302e, hsa-miR-3064-3p, hsa-miR-3065-5p, hsa-miR-31-5p, hsa-miR-3119, hsa-miR-3125, hsa-miR-3136-3p, hsa-miR-3136-5p, hsa-miR-3145-5p, hsa-miR-3152-3p, hsa-miR-3156-5p, hsa-miR-3167, hsa-miR-3177-3p, hsa-miR-32-5p, hsa-miR-329-3p, hsa-miR-335-3p, hsa-miR-335-5p, hsa-miR-33a-5p,
hsa-miR-33b-3p, hsa-miR-33b-5p, hsa-miR-340-5p, hsa-miR-34b-5p, hsa-miR-3605-5p, hsa-miR-3609, hsa-miR-361-5p, hsa-miR-3613-3p, hsa-miR-362-3p, hsa-miR-363-3p, hsa-miR-363-5p, hsa-miR-3668, hsa-miR-3675-3p, hsa-miR-3678-3p, hsa-miR-3679-3p, hsa-miR-3679-5p, hsa-miR-3682-3p, hsa-miR-3689a-5p, hsa-miR-3689b-5p, hsa-miR-3689e, hsa-miR-3689f, hsa-miR-3691-5p, hsa-miR-372-3p, hsa-miR-373-3p, hsa-miR-375-3p,
hsa-miR-376a-2-5p, hsa-miR-376b-5p, hsa-miR-376c-5p, hsa-miR-381-3p, hsa-miR-3916, hsa-miR-3924, hsa-miR-3927-3p, hsa-miR-3927-5p, hsa-miR-3928-3p, hsa-miR-3938, hsa-miR-3941, hsa-miR-3974, hsa-miR-4252, hsa-miR-4257, hsa-miR-4270, hsa-miR-4290, hsa-miR-4306, hsa-miR-4311, hsa-miR-4316, hsa-miR-4318, hsa-miR-4325, hsa-miR-433-5p, hsa-miR-4433a-3p, hsa-miR-4439, hsa-miR-4441,
hsa-miR-4458, hsa-miR-4465, hsa-miR-4471, hsa-miR-4474-5p, hsa-miR-4477a, hsa-miR-4483, hsa-miR-449c-5p, hsa-miR-4500, hsa-miR-4513, hsa-miR-454-5p, hsa-miR-4637, hsa-miR-4643, hsa-miR-4644, hsa-miR-466, hsa-miR-4672, hsa-miR-4683, hsa-miR-4687-5p, hsa-miR-4691-5p, hsa-miR-4693-3p, hsa-miR-4701-3p, hsa-miR-4704-3p, hsa-miR-4708-3p, hsa-miR-4713-5p, hsa-miR-4715-3p, hsa-miR-4732-3p,
hsa-miR-4738-3p, hsa-miR-4752, hsa-miR-4766-5p, hsa-miR-4768-3p, hsa-miR-4772-3p, hsa-miR-4786-5p, hsa-miR-4789-3p, hsa-miR-4793-3p, hsa-miR-4793-5p, hsa-miR-4794, hsa-miR-4796-3p, hsa-miR-483-3p, hsa-miR-486-3p, hsa-miR-497-5p, hsa-miR-5003-5p, hsa-miR-5011-5p, hsa-miR-506-5p, hsa-miR-508-5p, hsa-miR-5189-3p, hsa-miR-5193, hsa-miR-519a-3p, hsa-miR-519b-3p, hsa-miR-519c-3p, hsa-miR-519d-3p, hsa-miR-520a-3p,
hsa-miR-520b-3p, hsa-miR-520c-3p, hsa-miR-520d-3p, hsa-miR-520e-3p, hsa-miR-520f-5p, hsa-miR-526b-3p, hsa-miR-532-3p, hsa-miR-539-5p, hsa-miR-543, hsa-miR-544a, hsa-miR-548a-3p, hsa-miR-548ah-5p, hsa-miR-548ar-3p, hsa-miR-548au-3p, hsa-miR-548az-3p, hsa-miR-548az-5p, hsa-miR-548c-3p, hsa-miR-548e-3p, hsa-miR-548f-3p, hsa-miR-548g-3p, hsa-miR-548t-5p, hsa-miR-550a-3p, hsa-miR-551b-5p, hsa-miR-5582-3p, hsa-miR-5681a,
hsa-miR-569, hsa-miR-5697, hsa-miR-580-3p, hsa-miR-583, hsa-miR-603, hsa-miR-606, hsa-miR-6079, hsa-miR-6081, hsa-miR-610, hsa-miR-615-3p, hsa-miR-618, hsa-miR-622, hsa-miR-633, hsa-miR-645, hsa-miR-6502-3p, hsa-miR-6509-3p, hsa-miR-651-5p, hsa-miR-6510-5p, hsa-miR-6512-3p, hsa-miR-660-3p, hsa-miR-663b, hsa-miR-664a-5p, hsa-miR-665, hsa-miR-670-3p, hsa-miR-6716-3p,
hsa-miR-6720-5p, hsa-miR-6731-5p, hsa-miR-6736-5p, hsa-miR-6738-3p, hsa-miR-6741-5p, hsa-miR-6743-3p, hsa-miR-6745, hsa-miR-6749-3p, hsa-miR-6754-5p, hsa-miR-6756-3p, hsa-miR-6756-5p, hsa-miR-6758-5p, hsa-miR-6759-3p, hsa-miR-6760-5p, hsa-miR-6766-5p, hsa-miR-6771-3p, hsa-miR-6779-3p, hsa-miR-6792-3p, hsa-miR-6793-3p, hsa-miR-6794-3p, hsa-miR-6807-5p, hsa-miR-6817-3p, hsa-miR-6826-3p, hsa-miR-6831-5p, hsa-miR-6833-5p,
hsa-miR-6840-5p, hsa-miR-6845-3p, hsa-miR-6849-3p, hsa-miR-6855-3p, hsa-miR-6856-5p, hsa-miR-6857-3p, hsa-miR-6859-5p, hsa-miR-6873-3p, hsa-miR-6881-3p, hsa-miR-6882-3p, hsa-miR-6883-3p, hsa-miR-6885-3p, hsa-miR-6888-5p, hsa-miR-6894-3p, hsa-miR-6895-3p, hsa-miR-7-1-3p, hsa-miR-7-2-3p, hsa-miR-7108-5p, hsa-miR-7110-3p, hsa-miR-7155-3p, hsa-miR-7161-3p, hsa-miR-766-3p, hsa-miR-7703, hsa-miR-7852-3p, hsa-miR-7976,
hsa-miR-7977, hsa-miR-8056, hsa-miR-8059, hsa-miR-8062, hsa-miR-8066, hsa-miR-8073, hsa-miR-8079, hsa-miR-8080, hsa-miR-8085, hsa-miR-8485, hsa-miR-876-5p, hsa-miR-877-3p, hsa-miR-885-3p, hsa-miR-892c-5p, hsa-miR-92a-3p, hsa-miR-93-5p, hsa-miR-943, hsa-miR-98-3p, hsa-miR-98-5p
